Organism: Homo sapiens
Source: DISEASES (Jensen lab), knowledge channel; confidence from 1 to 5

Genes annotated directly (1):
- SNAI2 (snail family transcriptional repressor 2): confidence 5, MedlinePlus | confidence 4, UniProtKB-KW

Genes annotated directly: confidence 5, MedlinePlus (5):
PAX3, SOX10, MITF, EDN3, EDNRB

Further genes annotated to more specific terms (1):
- SMOC1 (SPARC related modular calcium binding 1)

Term: Waardenburg syndrome
A syndrome characterized by varying degrees of deafness, minor defects in structures arising from the neural crest and pigmentation anomalies of the hair, the skin and/or the iris of both eyes.
Identifier: DOID:9258
Synonyms: Klein's syndrome; Klein Syndrome; van der Hoeve Halbertsona Waardenburg syndrome; Waardenburg's syndrome; White Forelock (Poliosis) Syndrome with Multiple Congenital Malformations
Parent terms: is a autosomal dominant disease; is a syndrome; is a Multiple Abnormalities
Child terms with annotated genes: microphthalmia with limb anomalies (1)
